# positive regulation of synaptic transmission, cholinergic

Organism: Canis lupus familiaris
Source: Gene Ontology annotations
Aspect: biological process
Evidence codes: IEA electronic annotation

Any process that activates, maintains or increases the frequency, rate or extent of cholinergic synaptic transmission, the process of communication from a neuron to another neuron across a synapse using the neurotransmitter acetylcholine.

Genes annotated directly (1):
- NALCN (sodium leak channel, non-selective): involved in, IEA

Identifier: GO:0032224
Synonyms: up regulation of synaptic transmission, cholinergic; up-regulation of synaptic transmission, cholinergic; upregulation of synaptic transmission, cholinergic
Parent terms: is a regulation of synaptic transmission, cholinergic; is a positive regulation of synaptic transmission
Regulates: positively regulates synaptic transmission, cholinergic
